Leber congenital amaurosis 7
Mus musculus, Alliance of Genome Resources disease annotations

A Leber congenital amaurosis that has material basis in mutation in the CRX gene on chromosome 19q13.

Identifier: DOID:0110333
Synonyms: LCA7
Parent terms: is a monogenic disease; is a Leber congenital amaurosis
Evidence codes: IEA electronic annotation; TAS traceable author statement

Associated genes (1):
- Crx (cone-rod homeobox): implicated, TAS (Crx<Rip>) PMID:24382353; TAS (Crx<rd23>); TAS (Crx<em2Smgc>) PMID:37963072; 1 more | implicated via orthology, IEA based on CRX (Hsa)
